microRNA set: chrX 140860060 140861192
Species: Sus scrofa
Database: miEAA, miRBase Cluster precursor

microRNAs (2):
- ssc-mir-224
- ssc-mir-452
